Gene list: CDK1
Organism: Homo sapiens
Source: Enrichr library KEA 2015
Set type: substrates of a kinase
Resource: http://amp.pharm.mssm.edu/Enrichr

Genes (494):
ANAPC4, LMNB2, CCNB1, RBM6, POLR1G, TMPO, SREBF1, MAP1B, EPS15, MCL1, PPFIA1, ABCB9, ZHX1, PTTG2, PIK3C3, KIF20B, CANX, TH, PTPN2, SF3B1, UBXN2B, LIMD1, TRA2B, RPS3, SRRM2,
DUSP1, LATS1, CIC, BCL7C, SYN3, SAMHD1, RPS6KA3, NELFA, FLNA, HMGN5, POFUT4, ABLIM1, NCAPG, MAPK8IP3, BCL2L11, RFC1, NEUROD1, GAPVD1, DNM1, SPAST, ANK2, PLEC, NCAM1, ZNF516, ZEB1,
UBE2I, POGZ, CRKL, PTPN1, LMNA, REPS2, USP16, CACNG2, PKP4, CARHSP1, MAP4, PAK5, MYB, SLC9A1, UGDH, TAF2, ORC1, GRSF1, GABBR1, TSSC4, MLL4, NUP98, CDK7, FOXM1, ING1,
SGTA, PITPNM1, MDM4, BUB1B, EZH2, KDM6A, NUCKS1, NES, TSC1, ESR1, ZMYM3, EVPL, PKN2, CACNB2, NASP, LGTN, TK1, RXRA, SSBP4, POU2F1, CDC25B, RPTOR, FADD, USP1, PDS5B,
DNM2, GIGYF2, ITPR1, FIP1L1, NFRKB, GJA1, DHX29, MCM3, GFAP, CHAF1B, MARCKS, NPM1, PAK6, ADCY6, MAP2, RPAP1, NUMA1, LCP2, CHTF18, LIG3, ASXL2, RGPD4, H1-1, CTPS1, AKT1S1,
ID2, KIF2C, TP73, MAPK10, FOSL2, PIK3C2A, DLGAP5, ATN1, TOP1, CASKIN1, MCTS1, TOP2A, TPX2, HSPB8, ORC6, CCNT2, GRM5, ZNF335, ARHGEF12, RANGAP1, GBF1, CEBPB, CDC7, NCK2, JUNB,
BRCA1, BUB1, AR, TEX14, SPTBN1, PCYT1A, MAPK8IP1, SIRT1, HNRNPUL1, PRC1, U2AF2, JUND, IRS1, PCLO, SPIB, CTTN, CRYAA, UBAP2L, ZC3H11A, ANLN, EPB41, HNRNPD, KCNB1, PRP4K, NME1,
PHF12, MEF2C, EPB41L2, PIP5K1C, STMN2, PTK2, CACNB4, NME2, IRS2, KDM5A, HOMEZ, DHX9, ECT2, PAICS, PPFIA3, PLXNA2, PHF8, VIM, CDC25A, NEDD1, CDC5L, UBE2A, RGPD8, CREM, PCDH1,
PDLIM4, CASP9, MYC, DAB1, CASP8, GYS1, ISL2, SCML2, PHACTR1, ELAVL1, KMT5A, NUP50, TCF20, HMGCS1, SRC, SCN4A, FANCG, SON, FLII, MYBL2, NCOA1, HMGA1, CEBPA, WRNIP1, BARD1,
IL16, NOTCH2, BCL2, TERF1, PBK, ZYX, SMARCC1, RPRD1B, PPP1R1B, SRRT, DLG1, DDX3X, DDIT3, ESPL1, CSNK2A1, BIRC5, NIFK, CTR9, TP53, RBBP6, FEN1, KRT8, EEF1D, SRSF5, BCLAF1,
CDCA5, SLBP, SFSWAP, MCM4, NFATC2, CDC16, UBA1, MED1, HELB, RB1, FOXK2, ZC3HC1, NF1, SMTN, MAP7, CEP55, DIDO1, SOS1, SP1, RUNX1, PPP1CA, PYCR2, POLR2A, MAPK6, ERCC6L,
KRT18, NINL, AFDN, BORA, CLASP2, SSR1, KHDRBS1, KLF16, CHEK2, IKBKB, BLM, RAD9A, CLASRP, KMT2A, STIP1, NUCLEOLIN, ESRRA, CDK16, USP19, SNAP91, LAT, EP400, SQSTM1, SKIC2, NCOA3,
PAK1IP1, STIM1, LIG1, UNC13B, SIRT2, UNG, RAP1GAP, PALM, ERBIN, PPP4R2, AAK1, NEFH, ZFP36, CXADR, CACNA1G, KIF1B, ODF2, TNFRSF1B, AHNAK, MN1, INCENP, RERE, UBR1, MEF2A, RRM2,
TOP2B, CDC20, RAB5B, ADD1, APLP2, ACLY, SRRM1, PTBP2, CENPA, HIF1A, NR5A1, TPR, KDM4B, CDK13, GRB10, DDX23, SMARCAD1, POM121, NUSAP1, PTHLH, SNW1, CNOT4, DBN1, RAB4A, LEF1,
ZFPM1, USP14, MAP2K1, KMT2E, ANAPC1, APBA2, DPYSL2, KIF22, PARD3, LMNB1, CHEK1, PKN1, WEE1, NUP214, EIF4EBP1, EPN1, CSNK2B, NUP210, SRSF2, ASPH, NFATC3, NSFL1C, KAT7, PRKAB1, APP,
RGCC, DDX42, GOLGA2, OGFR, AURKA, PTTG1, RPS6KB1, EFHD2, RPA2, EMSY, PRDM2, E2F1, PPARGC1A, DMAP1, MPLKIP, PPP1R1A, PRDX1, EEF2K, EGFR, CDK1, FAM193A, MKI67, CBFA2T2, GRIN2A, ELF1,
AMPH, SMARCC2, SRSF9, SNRNP70, KIF11, TAF3, IREB2, TLE3, TFPT, CALD1, CTNNA2, TCOF1, DUT, CDC25C, CDC23, ANK1, DCTN1, PDIA3, OSBPL11, TUBB, BIN1, FZR1, DYNC1LI1, STAT3, RBBP8,
GMPS, PI4KB, FOXO1, SORBS1, DES, DNM1L, BAG3, STUB1, RANBP2, TMEM245, MAP1S, USP20, IFNAR2, ABL1, EPB41L1, SYN1, NDEL1, ZBTB21, EXO1, COASY, DCTN6, MUC1, MAPKAPK2, STMN1, BAD,
LDHA, RCC1, NOLC1, RGPD3, TPP1, YAP1, BPTF, PHC3, KAT5, SPEN, PALLD, FUBP1, CEP43, MAP4K4, BCR, SNTA1, LBR, SUPT5H, NAGK, CDC27, NFIB, EEF2, MYOD1, DIAPH1, CKAP2,
RPS6KA4, HNRNPK, NCOR2, PAK1, CUX1, DCX, TRERF1, RGPD6, MAPT, TP53BP1, DNMT1, PNISR, RARA, MYBBP1A, MAPK8, HMGA2, RUNX2, NDE1, H1-4
